regulation of protein localization to centrosome (GO:1904779)
Caenorhabditis elegans, WormEnrichr library GO Biological Process GeneRIF Predicted zscore

Set type: genes predicted for the term from their co-expression with genes already linked to it

Genes (200):
T12D8.10, let-418, Y47D3A.20, Y69A2AR.28, lsm-4, hrpa-1, C39B5.2, jmjd-2, tsr-2, D2089.8, mrps-16, hmg-11, swsn-1, lsm-5, rpb-6, bir-1, ztf-29, Y4C6B.1, tam-1, C14C11.7, baz-2, cec-8, elb-1, C06E1.9, hmg-1.1,
dib-1, ife-2, cpf-2, rnp-3, rpoa-49, cyk-4, caap-1, K12H6.6, ubc-16, Y51H7C.7, Y66D12A.8, bet-2, rsp-4, ZK1053.4, dpy-30, unc-84, hmg-1.2, ntl-2.1, mrpl-40, F38B7.3, T26C12.3, M02B7.2, cyd-1, lsm-6, mag-1,
wdr-46, hil-3, nova-1, nono-1, tass-1, fbxc-51, bath-9, fkb-2, spdl-1, hrpl-1, fdx-2, lnp-1, csn-5, tbca-1, ztf-13, pbrm-1, rpb-11, swsn-6, T23C6.4, cfim-1, cdc-25.2, W04C9.2, W09G3.8, sam-4, mxl-2,
pole-4, F13C5.2, kbp-4, swsn-7, nfyb-1, gna-1, ZK484.3, snr-5, snr-7, par-2, ced-9, Y43F4B.10, attf-2, F35H10.5, htz-1, lsy-22, C40A11.2, rpb-7, cdt-1, dpy-26, C08F1.10, rpl-41.1, F53E10.6, wac-1.2, ubc-19,
ubc-3, C56A3.10, Y82E9BR.17, EEED8.15, dpy-27, pqn-53, F33H2.3, lido-9, rsp-2, nrd-1, inx-2, skr-21, arx-5, his-24, inx-3, lsy-2, nra-3, lido-8, M02B7.7, C47G2.3, Y73B6BL.12, rpb-12, mage-1, F35D11.4, garr-1,
H14E04.2, snr-3, F53H1.4, M04F3.4, pqn-21, pid-3, rpb-10, F29A7.6, die-1, trpp-1, cyn-13, Y39G8B.2, pola-1, cks-1, cTel55X.1, C05D9.7, blos-7, F52D10.2, ain-2, mtq-2, C06E1.1, R11G1.7, fox-1, F09C8.2, csc-1,
gtsf-1, D1046.18, Y48A6B.3, snr-6, popl-4, zip-7, asd-1, F54D5.5, W03C9.5, ash-2, rsp-6, chk-1, K04B12.2, Y39A3CL.3, T07G12.8, E02D9.1, Y54G9A.9, lido-13, psf-3, M142.8, copz-1, Y39A1A.3, JC8.4, atz-1, C08B11.9,
Y37E11AM.2, moa-2, H04D03.6, C36A4.12, Y82E9BR.1, sto-1, T24B8.3, cnt-2, C35E7.5, tag-281, T27F6.7, chdp-1, snr-1, F33E2.5, sex-1, hel-1, cdl-1, T05H10.4, tipn-1, his-72, K08F11.6, elof-1, ZK930.6, pig-1, knl-3
